Organism: Homo sapiens
Source: Enrichr library Rummagene transcription factors
Set type: gene sets mined from supplementary tables of open-access papers
Resource: https://rummagene.com/

Genes (26):
- PTOV1 (PTOV1 extended AT-hook containing adaptor protein)
- CYB5R3 (cytochrome b5 reductase 3)
- COMMD4 (COMM domain containing 4)
- KCTD7 (potassium channel tetramerization domain containing 7)
- NDUFA11 (NADH:ubiquinone oxidoreductase subunit A11)
- OXT (oxytocin/neurophysin I prepropeptide)
- SIVA1 (SIVA1 apoptosis inducing factor)
- FIBCD1 (fibrinogen C domain containing 1)
- DPPA4 (developmental pluripotency associated 4)
- ADRM1 (ADRM1 26S proteasome ubiquitin receptor)
- ABTB1 (ankyrin repeat and BTB domain containing 1)
- GPAA1 (glycosylphosphatidylinositol anchor attachment 1)
- AGTRAP (angiotensin II receptor associated protein)
- DCXR (dicarbonyl and L-xylulose reductase)
- TRAPPC6A (trafficking protein particle complex subunit 6A)
- COPE (coat protein complex I subunit epsilon)
- C1QTNF1 (C1q and TNF related 1)
- MICALL2 (MICAL like 2)
- TCF25 (TCF25 ribosome quality control complex subunit)
- ZNF598 (zinc finger protein 598, E3 ubiquitin ligase)
- CCDC137 (coiled-coil domain containing 137)
- BRME1 (break repair meiotic recombinase recruitment factor 1)
- H1-1 (H1.1 linker histone, cluster member)
- NUDT14 (nudix hydrolase 14)
- ATP5IF1 (ATP synthase inhibitory factor subunit 1)
- KIFC3 (kinesin family member C3)

Gene list: PMC7203476-Table 3.XLSX-Sheet1-GV MI MII Overlap 30 MITF
Study: PMC7203476
